Organism: Homo sapiens
Source: Human Phenotype Ontology gene annotations

Genes with this phenotype in their diseases (1):
- NOG (noggin): multiple synostoses syndrome 1 (OMIM:186500, 1/5)

Phenotype: Short middle phalanx of the 5th toe
Developmental hypoplasia of the middle phalanx of the 5th toe.
Identifier: HP:0100394
Synonyms: Hypoplastic/small middle phalanx of the 5th toe; Short middle bone of little toe; Short middle bone of pinkie toe; Short middle bone of pinky toe; Short middle phalanx of the fifth toe
Parent terms: is a Short phalanx of the 5th toe; is a Aplasia/Hypoplasia of the middle phalanx of the 5th toe
